Organism: Homo sapiens
Source: Enrichr library Rummagene signatures
Set type: gene sets mined from supplementary tables of open-access papers
Resource: https://rummagene.com/

Labelled down (18):
- ADAM10 (ADAM metallopeptidase domain 10)
- AKAP7 (A-kinase anchoring protein 7)
- ATP6V0A4 (ATPase H+ transporting V0 subunit a4)
- B4GALT1 (beta-1,4-galactosyltransferase 1)
- BRCA1 (BRCA1 DNA repair associated)
- CROCC (ciliary rootlet coiled-coil, rootletin)
- FLOT2 (flotillin 2)
- GHRL (ghrelin and obestatin prepropeptide)
- GSTM3 (glutathione S-transferase mu 3)
- HSPB1 (heat shock protein family B (small) member 1)
- IL2RB (interleukin 2 receptor subunit beta)
- LYPD3 (LY6/PLAUR domain containing 3)
- NCOA6 (nuclear receptor coactivator 6)
- PKHD1 (PKHD1 ciliary IPT domain containing fibrocystin/polyductin)
- RTN4RL1 (reticulon 4 receptor like 1)
- SHROOM2 (shroom family member 2)
- SULF2 (sulfatase 2)
- THY1 (Thy-1 cell surface antigen)

Gene set: PMC5364060-NIHMS808256-supplement-supp table1.xlsx-LG1 Pathways Down - Genes-Apical Surface
Study: PMC5364060
